Organism: Homo sapiens
Source: Harmonizome dataset TargetScan Predicted Conserved microRNA Targets
Set type: microRNA
Association: target gene-microRNA associations predicted using conserved miRNA seed sequences
Measurement: association by computational motif search

Genes (105):
- NRIP1 (nuclear receptor interacting protein 1)
- GEN1 (GEN1 structure-specific endonuclease)
- ARMC8 (armadillo repeat containing 8)
- CPLANE1 (ciliogenesis and planar polarity effector complex subunit 1)
- CEP44 (centrosomal protein 44)
- XRCC5 (X-ray repair cross complementing 5)
- ZKSCAN1 (zinc finger with KRAB and SCAN domains 1)
- ASIC4 (acid sensing ion channel subunit family member 4)
- OSBPL9 (oxysterol binding protein like 9)
- SESTD1 (SEC14 and spectrin domain containing 1)
- GBP3 (guanylate binding protein 3)
- PAK5 (p21 (RAC1) activated kinase 5)
- REEP3 (receptor accessory protein 3)
- VAPB (VAMP associated protein B and C)
- IL1A (interleukin 1 alpha)
- CPEB3 (cytoplasmic polyadenylation element binding protein 3)
- TTF2 (transcription termination factor 2)
- USP28 (ubiquitin specific peptidase 28)
- LEP (leptin)
- TMEM106B (transmembrane protein 106B)
- BICDL1 (BICD family like cargo adaptor 1)
- HLF (HLF transcription factor, PAR bZIP family member)
- NSUN5 (NOP2/Sun RNA methyltransferase 5)
- CAPZB (capping actin protein of muscle Z-line subunit beta)
- SLC25A12 (solute carrier family 25 member 12)
- PTPRU (protein tyrosine phosphatase receptor type U)
- RAVER2 (ribonucleoprotein, PTB binding 2)
- EPHA4 (EPH receptor A4)
- KRAS (KRas proto-oncogene, GTPase)
- ZFP91 (ZFP91 zinc finger protein, atypical E3 ubiquitin ligase)
- ARHGEF37 (Rho guanine nucleotide exchange factor 37)
- SIM1 (SIM bHLH transcription factor 1)
- GABRA3 (gamma-aminobutyric acid type A receptor subunit alpha3)
- STC2 (stanniocalcin 2)
- FRS2 (fibroblast growth factor receptor substrate 2)
- CRIPT (CXXC repeat containing interactor of PDZ3 domain)
- DLGAP1 (DLG associated protein 1)
- NFATC2IP (nuclear factor of activated T cells 2 interacting protein)
- FSTL5 (follistatin like 5)
- ATP13A3 (ATPase 13A3)
- NDP (norrin cystine knot growth factor NDP)
- TRIM52 (tripartite motif containing 52)
- GSPT1 (G1 to S phase transition 1)
- TBC1D15 (TBC1 domain family member 15)
- TAT (tyrosine aminotransferase)
- ROBO2 (roundabout guidance receptor 2)
- IRS2 (insulin receptor substrate 2)
- IGFBP5 (insulin like growth factor binding protein 5)
- EIF2S3 (eukaryotic translation initiation factor 2 subunit gamma)
- SLC25A14 (solute carrier family 25 member 14)
- FZD7 (frizzled class receptor 7)
- SMAD2 (SMAD family member 2)
- ANO6 (anoctamin 6)
- TVP23C (trans-golgi network vesicle protein 23 homolog C)
- PRR16 (proline rich 16)
- ACSF2 (acyl-CoA synthetase family member 2)
- SLC7A11 (solute carrier family 7 member 11)
- STAG1 (STAG1 cohesin complex component)
- SP8 (Sp8 transcription factor)
- CAVIN2 (caveolae associated protein 2)
- SMIM10 (small integral membrane protein 10)
- HSPA9 (heat shock protein family A (Hsp70) member 9)
- MPP7 (MAGUK p55 scaffold protein 7)
- ZBTB33 (zinc finger and BTB domain containing 33)
- PURB (purine rich element binding protein B)
- MYO7A (myosin VIIA)
- TPRG1 (tumor protein p63 regulated 1)
- AP1AR (adaptor related protein complex 1 associated regulatory protein)
- KCNJ2 (potassium inwardly rectifying channel subfamily J member 2)
- FRMPD4 (FERM and PDZ domain containing 4)
- ATP8A2 (ATPase phospholipid transporting 8A2)
- BRD3 (bromodomain containing 3)
- PRP4K (pre-mRNA processing factor kinase PRP4K)
- AGAP1 (ArfGAP with GTPase domain, ankyrin repeat and PH domain 1)
- ARPP19 (cAMP regulated phosphoprotein 19)
- CDK14 (cyclin dependent kinase 14)
- MEF2C (myocyte enhancer factor 2C)
- ENC1 (ectodermal-neural cortex 1)
- NCOR1 (nuclear receptor corepressor 1)
- AKAP6 (A-kinase anchoring protein 6)
- MARCHF9 (membrane associated ring-CH-type finger 9)
- ZMYND11 (zinc finger MYND-type containing 11)
- ANKFY1 (ankyrin repeat and FYVE domain containing 1)
- GDAP2 (ganglioside induced differentiation associated protein 2)
- IDE (insulin degrading enzyme)
- PCGF3 (polycomb group ring finger 3)
- UBN2 (ubinuclein 2)
- MBP (myelin basic protein)
- KCMF1 (potassium channel modulatory factor 1)
- CPEB4 (cytoplasmic polyadenylation element binding protein 4)
- NFAT5 (nuclear factor of activated T cells 5)
- ZNF148 (zinc finger protein 148)
- HNRNPA3 (heterogeneous nuclear ribonucleoprotein A3)
- PRKCE (protein kinase C epsilon)
- CGGBP1 (CGG triplet repeat binding protein 1)
- RAB14 (RAB14, member RAS oncogene family)
- CLCN4 (Cl-/H+ antiporter 4)
- UBXN7 (UBX domain protein 7)
- KIAA1549L (KIAA1549 like)
- KATNAL1 (katanin catalytic subunit A1 like 1)
- EXOC5 (exocyst complex component 5)
- TMEM242 (transmembrane protein 242)
- BACE1 (beta-secretase 1)
- GATAD2B (GATA zinc finger domain containing 2B)
- FMN1 (formin 1)

Gene list: hsa-miR-4633-5p
Link: http://www.targetscan.org/cgi-bin/targetscan/vert_70/targetscan.cgi?mirg=hsa-miR-4633-5p
